Organism: Homo sapiens
Source: CellMarker 2.0
Tissue: Retina
Condition: normal

Marker genes (4):
- GLUL (glutamate-ammonia ligase): experiment (PMID 31653841)
- ΑΡΟΕ: experiment (PMID 31653841)
- RLBP1 (retinaldehyde binding protein 1): reported as CRALBP; experiment (PMID 31436334)
- CLU (clusterin): experiment (PMID 31653841)

Cell type: Müller glial cell, Retina
Papers: A single-cell transcriptome atlas of the adult human retina. The EMBO journal 2019 (PMID 31436334) | Single-cell transcriptomic atlas of the human retina identifies cell types associated with age-related macular degeneration. Nature communications 2019 (PMID 31653841)
